Organism: Homo sapiens
Source: Harmonizome dataset GO Biological Process Annotations 2015
Set type: biological process

Genes (23):
- ABCC9 (ATP binding cassette subfamily C member 9)
- ATP1A1 (ATPase Na+/K+ transporting subunit alpha 1)
- ATP1A2 (ATPase Na+/K+ transporting subunit alpha 2)
- ATP1A3 (ATPase Na+/K+ transporting subunit alpha 3)
- ATP1B1 (ATPase Na+/K+ transporting subunit beta 1)
- ATP1B2 (ATPase Na+/K+ transporting subunit beta 2)
- ATP1B3 (ATPase Na+/K+ transporting subunit beta 3)
- KCNE2 (potassium voltage-gated channel subfamily E regulatory subunit 2)
- KCNJ1 (potassium inwardly rectifying channel subfamily J member 1)
- KCNJ10 (potassium inwardly rectifying channel subfamily J member 10)
- KCNJ11 (potassium inwardly rectifying channel subfamily J member 11)
- KCNJ12 (potassium inwardly rectifying channel subfamily J member 12)
- KCNJ13 (potassium inwardly rectifying channel subfamily J member 13)
- KCNJ14 (potassium inwardly rectifying channel subfamily J member 14)
- KCNJ15 (potassium inwardly rectifying channel subfamily J member 15)
- KCNJ16 (potassium inwardly rectifying channel subfamily J member 16)
- KCNJ2 (potassium inwardly rectifying channel subfamily J member 2)
- KCNJ3 (potassium inwardly rectifying channel subfamily J member 3)
- KCNJ4 (potassium inwardly rectifying channel subfamily J member 4)
- KCNJ5 (potassium inwardly rectifying channel subfamily J member 5)
- KCNJ6 (potassium inwardly rectifying channel subfamily J member 6)
- KCNJ8 (potassium inwardly rectifying channel subfamily J member 8)
- KCNJ9 (potassium inwardly rectifying channel subfamily J member 9)

Gene set: potassium ion import
The directed movement of potassium ions into a cell or organelle. (Gene Ontology, GO_0010107)
Link: http://amigo.geneontology.org/amigo/term/GO:0010107
